Gene set: gall bladder cancer cell line
Species: Homo sapiens
Database: Harmonizome dataset TISSUES Text-mining Tissue Protein Expression Evidence Scores
Set type: tissue
Association: protein-tissue associations from automated text-mining of biomedical literature
Measurement: association by text-mining

Genes (70):
LAPTM4B, ABCB4, FCGBP, WDR1, PSME3, PCBP1, TIMP2, PLAGL2, GDI2, MMP2, GKN2, EPHA2, TRO, ZFX, CLIC1, ANXA3, VEGFD, RAB1A, GLUD1, ANXA5, ABCG2, PCNA, SST, TFPI2, PSCA,
HNRNPK, PXN, MTDH, CUBN, ITGA3, VEGFC, RIPK1, IL32, ARHGDIA, SSTR1, BAX, ATP2C1, SKP2, MMP9, CASP3, TPI1, DPYD, PROM1, KAT5, SMARCA2, MDK, CCND1, BIRC5, CD44, CDH1,
PLAU, CASP9, PGK1, NR1H4, BSG, LRP2, NFE2L2, BCL2L1, TYMP, FOXM1, ETS1, CD24, COL18A1, AIFM1, GLI1, MTOR, CDX2, HBA1, HBA2, EZR
